Organism: Bos taurus
Source: Gene Ontology annotations
Aspect: molecular function
Evidence codes: IEA electronic annotation

Genes annotated directly: enables, IEA (4):
- TPH1 (tryptophan hydroxylase 1)
- TH (tyrosine hydroxylase)
- PAH (phenylalanine hydroxylase)
- TPH2 (tryptophan hydroxylase 2)

Further genes annotated to more specific terms (2):
- AGMO (alkylglycerol monooxygenase)
- PCBD1 (pterin-4 alpha-carbinolamine dehydratase 1)

GO term: oxidoreductase activity, acting on paired donors, with incorporation or reduction of molecular oxygen, reduced pteridine as one donor, and incorporation of one atom of oxygen
Catalysis of an oxidation-reduction (redox) reaction in which hydrogen or electrons are transferred from reduced pteridine and one other donor, and one atom of oxygen is incorporated into one donor.
Identifier: GO:0016714
Parent terms: is a monooxygenase activity; is a oxidoreductase activity, acting on paired donors, with incorporation or reduction of molecular oxygen
Child terms with annotated genes: phenylalanine 4-monooxygenase activity (2); tryptophan 5-monooxygenase activity (2); tyrosine 3-monooxygenase activity (1); glyceryl-ether monooxygenase activity (1)
